microRNA set: response to bacterium (GO:0009617)
Species: Rattus norvegicus
Database: miEAA, GO Annotations indirect mature

microRNAs (15):
rno-miR-132-3p rno-miR-144-3p rno-miR-145-5p rno-miR-146a-5p rno-miR-181c-5p rno-miR-190a-5p rno-miR-199a-5p rno-miR-21-5p rno-miR-212-3p rno-miR-27a-3p rno-miR-27b-3p rno-miR-29a-3p rno-miR-30c-1-3p rno-miR-344b-1-3p rno-miR-9a-5p
